Organism: Rattus norvegicus
Source: Rat Genome Database disease ontology annotations
Evidence codes: ISO sequence orthology

Genes annotated directly (1):
- Emc10 (ER membrane protein complex subunit 10): ISO from OMIM; ISO from ClinVar PMID:25741868

Disease: Neurodevelopmental Disorder with Dysmorphic Facies and Variable Seizures
An autosomal recessive disorder characterized by global developmental delay apparent in early childhood. Caused by homozygous mutation in the EMC10 gene on chromosome 19q13. (OMIM)
Identifier: DOID:9007229
Synonyms: EMC10-RELATED CONDITION; NEDDFAS
Parent terms: is a epilepsy; is a Facies; is a Neurodevelopmental Disorders
